# cytidine to uridine editing (GO:0016554)

Organism: Mus musculus
Source: miEAA, GO Annotations indirect mature

microRNAs (26):
- mmu-miR-19b-3p
- mmu-miR-205-5p
- mmu-miR-155-5p
- mmu-miR-149-5p
- mmu-miR-181b-5p
- mmu-miR-466c-3p
- mmu-miR-129-5p
- mmu-miR-467g
- mmu-miR-466o-3p
- mmu-miR-466n-3p
- mmu-miR-466d-3p
- mmu-miR-466e-3p
- mmu-miR-669m-3p
- mmu-miR-694
- mmu-miR-30b-5p
- mmu-miR-297b-3p
- mmu-miR-669f-3p
- mmu-miR-362-5p
- mmu-miR-1b-5p
- mmu-miR-5116
- mmu-miR-501-5p
- mmu-miR-466m-3p
- mmu-miR-466a-3p
- mmu-miR-466p-3p
- mmu-miR-875-3p
- mmu-miR-466b-3p
